SPATA3
Homo sapiens, miEAA, miRTarBase mature

microRNAs (7):
hsa-miR-4427, hsa-miR-4308, hsa-miR-4642, hsa-miR-331-3p, hsa-miR-345-5p, hsa-miR-5585-3p, hsa-miR-335-5p
